# axon guidance (GO:0007411)

Organism: Drosophila melanogaster
Source: FlyEnrichr library GO Biological Process GeneRIF
Set type: genes linked to the term through PubMed papers that mention both

Genes (20):
Abl, Apc2, beat-Ia, brat, cher, comm, Eph, fra, mmy, Moe, N, pbl, PlexB, robo1, Sema1a, Sema2b, shg, Sidpn, sli, vari
